Transcription factor: Brca2 (breast cancer 2, early onset)
Species: Mus musculus
Database: TFLink, small-scale evidence

Targets (1):
- Cdkn1a (cyclin dependent kinase inhibitor 1A): inferred by curator [TRRUST]; PMID 9171369, 29087512
